GO term: regulation of endothelial cell differentiation
Species: Gallus gallus
Database: Gene Ontology annotations
Description: Any process that modulates the frequency, rate or extent of endothelial cell differentiation.
Identifier: GO:0045601
Parent terms: is a regulation of epithelial cell differentiation
Regulates: regulates endothelial cell differentiation
Child terms with annotated genes: negative regulation of endothelial cell differentiation (4); positive regulation of endothelial cell differentiation (5); regulation of blood vessel endothelial cell differentiation (1); regulation of endothelial cell development (8)
Aspect: biological process
Evidence codes: IBA biological aspect of ancestor

Genes annotated directly (1):
- APOLD1 (apolipoprotein L domain containing 1): involved in, IBA

Further genes annotated to more specific terms (17):
A0A8V0YXK2, ADD1, ATOH8, BMP4, BMP6, BTG1, CDH5, CLDN5, DSG2, FOXJ2, JAG1, PLCB1, ROCK2, S1PR2, VCL, VEZF1, ZEB1
